Organism: Drosophila melanogaster
Source: Gene Ontology annotations
Aspect: biological process
Evidence codes: IEA electronic annotation

Genes annotated directly (1):
- Hmgcr: involved in, IEA

Further genes annotated to more specific terms (7):
- CG11095 (uncharacterized protein)
- CG5828 (uncharacterized protein)
- Dpck (Dephospho-CoA kinase)
- fbl (fumble)
- Ppat-Dpck (Bifunctional Phosphopantetheine adenylyltransferase - Dephospho-CoA kinase)
- Ppcdc (Phosphopantothenoylcysteine decarboxylase)
- Ppcs (Phosphopantothenoylcysteine synthetase)

GO term: coenzyme A metabolic process
The chemical reactions and pathways involving coenzyme A, 3'-phosphoadenosine-(5')diphospho(4')pantatheine, an acyl carrier in many acylation and acyl-transfer reactions in which the intermediate is a thiol ester.
Identifier: GO:0015936
Synonyms: CoA metabolism; coenzyme A metabolism
Parent terms: is a nucleoside phosphate metabolic process; is a sulfur compound metabolic process; is a purine-containing compound metabolic process
Child terms with annotated genes: coenzyme A biosynthetic process (6); coenzyme A catabolic process (1)
